bis(5'-nucleosyl)-tetraphosphatase (asymmetrical) activity
Arabidopsis thaliana, Gene Ontology annotations

Catalysis of the reaction: P(1),P(4)-bis(5'-nucleosyl)tetraphosphate + H2O = NTP + NMP. Acts on bis(5'-guanosyl)-, bis(5'-xanthosyl)-, bis(5'-adenosyl)- and bis(5'-uridyl)-tetraphosphate.

Identifier: GO:0004081
Parent terms: is a bis(5'-nucleosyl)-tetraphosphatase activity
Aspect: molecular function
Evidence codes: IBA biological aspect of ancestor; IDA direct assay; IEA electronic annotation

Genes annotated directly (2):
- FHIT (FRAGILE HISTIDINE TRIAD): enables, IBA
- NUDX25 (nudix hydrolase homolog 25): enables, IDA PMID:18345354; IEA
